Familial periodic paralysis
Homo sapiens, Enrichr library Rare Diseases GeneRIF ARCHS4 Predictions

Set type: genes associated with a disease
Resource: https://www.ncbi.nlm.nih.gov/gene/about-generif

Genes (200):
TCEA3, NRAP, SLC36A2, ASB15, CASQ1, FITM1, ATP2A2, KLHL40, FSD2, KBTBD12, PPP1R3A, SYNPO, MYADML2, MYBPC2, PPDPFL, PRKAG3, PERM1, CAMK2B, TMEM52, PYGM, OBSCN, STYXL2, NDRG2, PROB1, PRKAA2,
CKM, XIRP1, ABRA, KLHL34, TACC2, ZYG11B, PTP4A3, TCAP, PPP1R12B, RPL3L, HRC, NEURL1, MYOM2, COX6A2, APOBEC2, AMPD1, ADSS1, ENO3, YIPF7, PEBP4, HJV, FBXO40, NOS1, NT5C1A, SYNM,
TTC7B, AKAP6, MCF2L2, CSRP3, TNNT1, ALPK3, CKMT2, GPD1L, LRRC2, MSS51, KLHL38, NEUROD2, TNNT3, SPEG, KCNJ12, FYCO1, DHRS7C, MYH2, TRDN, CA3, ANKRD2, CMYA5, ANKRD23, ACTN3, SRL,
MLIP, SHISA4, FXYD1, HSPB8, FHL1, CLCN1, LRRC39, SMTNL2, AC013461.1, CAP2, MYOZ3, JPH1, RP11-451G4.2, AGL, RPL7P3, LMOD2, STAC3, CH17-472G23.4, CORO6, UCP3, SH3BGR, PGAM2, SLN, ZBTB47, TMEM38A,
TMOD4, ABLIM2, C10orf71, MYO18B, MYOM1, ACTA1, VGLL2, PPP1R3C, MB, TTN, TRIM72, HNRNPA1P54, COQ8A, PHKG1, CAND2, CACNA1S, SCN4A, RP11-766F14.2, SNTA1, PFKM, KLHL30, USP13, RILPL1, HHATL, SRPK3,
KLHL33, CLIP1, LRRC14B, SGCG, RTN2, MYOZ1, ADPRHL1, HSPB7, PLPP7, ASB11, COBL, UNC45B, SVIL, KLHL31, TRIM54, TNNC1, CAVIN4, SMYD1, SEMA6C, MYOM3, SCN2B, MYL1, MYL3, MYH7, SYPL2,
ASB10, CLIC5, MYOT, BIN1, ACTN2, PDE4DIP, TXLNB, RYR1, DUSP13B, CALML6, SMCO1, TMOD1, SMTNL1, SGCA, TNNI1, ASB2, MYLK2, SYNPO2L, SMPX, NEB, CACNG1, LMOD3, DES, MYF6, KCNT1,
RAB12, XIRP2, DUSP26, MYPN, MYH1, JPH2, LDB3, KLHL41, FBP2, ART3, CACNB1, MYBPC1, TNNC2, TMEM182, AGBL1, SLC25A4, ATP2A1, PDLIM3, ART1, TNNI2, RBM24, SCN1B, MYLK3, FHL3, DUSP29
